Disease: Broad-based gait
Species: Homo sapiens
Database: DisGeNET, all sources
UMLS: C0856863
Class: Finding

Score 0.1 to 0.3 (75):
- CAD (carbamoyl-phosphate synthetase 2, aspartate transcarbamylase, and dihydroorotase)
- CHD3 (chromodomain helicase DNA binding protein 3)
- TPP1 (tripeptidyl peptidase 1)
- DDX3X (DEAD-box helicase 3 X-linked)
- DYNC1H1 (dynein cytoplasmic 1 heavy chain 1)
- DYRK1A (dual specificity tyrosine phosphorylation regulated kinase 1A)
- HTT (huntingtin)
- ITPR1 (inositol 1,4,5-trisphosphate receptor type 1)
- KCND3 (potassium voltage-gated channel subfamily D member 3)
- KCNMA1 (potassium calcium-activated channel subfamily M alpha 1)
- LMNA (lamin A/C)
- MECP2 (methyl-CpG binding protein 2)
- MIPEP (mitochondrial intermediate peptidase)
- KMT2A (lysine methyltransferase 2A)
- MPV17 (mitochondrial inner membrane protein MPV17)
- PTCH1 (patched 1)
- PURA (purine rich element binding protein A)
- PEX5 (peroxisomal biogenesis factor 5)
- SGCB (sarcoglycan beta)
- SGCG (sarcoglycan gamma)
- SLC2A1 (solute carrier family 2 member 1)
- SMS (spermine synthase)
- TBP (TATA-box binding protein)
- TCF4 (transcription factor 4)
- THRA (thyroid hormone receptor alpha)
- TOP3A (DNA topoisomerase III alpha)
- TTN (titin)
- UBE3A (ubiquitin protein ligase E3A)
- VLDLR (very low density lipoprotein receptor)
- XRCC4 (X-ray repair cross complementing 4)
- YWHAG (tyrosine 3-monooxygenase/tryptophan 5-monooxygenase activation protein gamma)
- RNF113A (ring finger protein 113A)
- RBM10 (RNA binding motif protein 10)
- CUL4B (cullin 4B)
- PPM1D (protein phosphatase, Mg2+/Mn2+ dependent 1D)
- CDK10 (cyclin dependent kinase 10)
- ADGRG1 (adhesion G protein-coupled receptor G1)
- PIGL (phosphatidylinositol glycan anchor biosynthesis class L)
- MYOT (myotilin)
- AP5Z1 (adaptor related protein complex 5 subunit zeta 1)
- MED12 (mediator complex subunit 12)
- CERT1 (ceramide transporter 1)
- ZMPSTE24 (zinc metallopeptidase STE24)
- MAN1B1 (mannosidase alpha class 1B member 1)
- PACS2 (phosphofurin acidic cluster sorting protein 2)
- SATB2 (SATB homeobox 2)
- TRIM2 (tripartite motif containing 2)
- HSPB8 (heat shock protein family B (small) member 8)
- COQ2 (coenzyme Q2, polyprenyltransferase)
- FLVCR1 (FLVCR choline and heme transporter 1)
- RLIM (ring finger protein, LIM domain interacting)
- ACTL6B (actin like 6B)
- TMEM106B (transmembrane protein 106B)
- QRICH1 (glutamine rich 1)
- TBC1D23 (TBC1 domain family member 23)
- DNAJC12 (DnaJ heat shock protein family (Hsp40) member C12)
- GATAD2B (GATA zinc finger domain containing 2B)
- HACE1 (HECT domain and ankyrin repeat containing E3 ubiquitin protein ligase 1)
- ZSWIM6 (zinc finger SWIM-type containing 6)
- GBA2 (glucosylceramidase beta 2)
- TRPV4 (transient receptor potential cation channel subfamily V member 4)
- PIEZO2 (piezo type mechanosensitive ion channel component 2)
- NSD1 (nuclear receptor binding SET domain protein 1)
- WDR26 (WD repeat domain 26)
- ASXL3 (ASXL transcriptional regulator 3)
- GPT2 (glutamic--pyruvic transaminase 2)
- ATCAY (ATCAY kinesin light chain interacting caytaxin)
- SHANK3 (SH3 and multiple ankyrin repeat domains 3)
- TANGO2 (transport and golgi organization 2 homolog)
- UROC1 (urocanate hydratase 1)
- EBF3 (EBF transcription factor 3)
- RNU12 (RNA, U12 small nuclear)
- CCDC88C (coiled-coil and HOOK domain protein 88C)
- TTN-AS1 (TTN antisense RNA 1)
- KCNMA1-AS1 (KCNMA1 antisense RNA 1)
